Transcription factor: Tgfb1i1 (transforming growth factor beta 1 induced transcript 1)
Species: Mus musculus
Database: TFLink, small- and large-scale evidence

Targets (6):
Acvr1, Ar, Ccl2, Rgcc, Tgfb1, Tpt1
